Megaderma spasma: curated Gene Ontology annotations
Source: UniProt-GOA
Evidence codes: ISS sequence or structural similarity

NADH dehydrogenase (ubiquinone) activity (molecular function, GO:0008137)
- MT-ND2 (NADH-ubiquinone oxidoreductase chain 2): enables, ISS

mitochondrial electron transport, NADH to ubiquinone (biological process, GO:0006120)
- MT-ND2: involved in, ISS

mitochondrial respiratory chain complex I assembly (biological process, GO:0032981)
- MT-ND2: involved in, ISS

mitochondrial inner membrane (cellular component, GO:0005743)
- MT-ND2: located in, ISS
